Compound: VANOXERINE
Species: Homo sapiens
Database: Probes & Drugs

Targets (49):
- ADRA1A (adrenoceptor alpha 1A): biochemical pActivity 5.46
- ADRA2C (adrenoceptor alpha 2C): biochemical pActivity 5.15
- ALDH1A1 (aldehyde dehydrogenase 1 family member A1): biochemical pActivity 4.5
- BLM (BLM RecQ like helicase): biochemical pActivity 4.7
- CACNA1C (calcium voltage-gated channel subunit alpha1 C): cellular pActivity 6.5
- CHRM1 (cholinergic receptor muscarinic 1): biochemical pActivity 5.45
- CYP1A2 (cytochrome P450 family 1 subfamily A member 2): biochemical pActivity 4.8
- CYP2C19 (cytochrome P450 family 2 subfamily C member 19): biochemical pActivity 4.85
- CYP2C9 (cytochrome P450 family 2 subfamily C member 9): biochemical pActivity 4.6
- CYP2D6 (cytochrome P450 family 2 subfamily D member 6 (gene/pseudogene)): biochemical pActivity 5.7
- CYP3A4 (cytochrome P450 family 3 subfamily A member 4): biochemical pActivity 4.9
- DRD1 (dopamine receptor D1): biochemical pActivity 6.0
- DRD2 (dopamine receptor D2): biochemical pActivity 6.13
- DRD3 (dopamine receptor D3): biochemical pActivity 6.96
- FFP: biochemical pActivity 4.12
- FTL (ferritin light chain): biochemical pActivity 5.05
- GABRA1 (gamma-aminobutyric acid type A receptor subunit alpha1): biochemical pActivity 5.1
- GMNN (geminin DNA replication inhibitor): biochemical pActivity 4.9
- HIF1A (hypoxia inducible factor 1 subunit alpha): biochemical pActivity 4.85
- HRH1 (histamine receptor H1): biochemical pActivity 7.74
- HTR1A (5-hydroxytryptamine receptor 1A): biochemical pActivity 5.33
- HTR2A (5-hydroxytryptamine receptor 2A): biochemical pActivity 6.76
- HTT (huntingtin): biochemical pActivity 4.6
- KCNH2 (potassium voltage-gated channel subfamily H member 2): biochemical pActivity 6.33
- KCNH6 (potassium voltage-gated channel subfamily H member 6): blocker
- KCNH7 (potassium voltage-gated channel subfamily H member 7): blocker
- KMT2A (lysine methyltransferase 2A): biochemical pActivity 5.1
- LEF: biochemical pActivity 4.9
- LMNA (lamin A/C): biochemical pActivity 5.15
- LOXA: biochemical pActivity 5.1
- MAPK1 (mitogen-activated protein kinase 1): biochemical pActivity 4.6
- MAPT (microtubule associated protein tau): biochemical pActivity 4.5
- MEN1 (menin 1): biochemical pActivity 5.1
- MTOR (mechanistic target of rapamycin kinase): cellular pActivity 4.73
- NFKB1 (nuclear factor kappa B subunit 1): biochemical pActivity 4.9
- NFO: biochemical pActivity 4.85
- NPSR1 (neuropeptide S receptor 1): biochemical pActivity 4.9
- OPRK1 (opioid receptor kappa 1): biochemical pActivity 5.67
- OPRM1 (opioid receptor mu 1): biochemical pActivity 5.45
- PMP22 (peripheral myelin protein 22): biochemical pActivity 4.77
- RORC (RAR related orphan receptor C): biochemical pActivity 4.5
- SIGMAR1 (sigma receptor chaperone 1): binding agent; biochemical pActivity 7.37
- SLC6A2 (solute carrier family 6 member 2): biochemical pActivity 6.3
- SLC6A3 (solute carrier family 6 member 3): inhibitor, antagonist; biochemical pActivity 9.0; cellular pActivity 7.72
- SLC6A4 (solute carrier family 6 member 4): biochemical pActivity 6.9; cellular pActivity 6.13
- THPO (thrombopoietin): biochemical pActivity 5.0
- TMEM97 (transmembrane protein 97): binding agent; biochemical pActivity 7.32
- TP53 (tumor protein p53): biochemical pActivity 4.6
- TSHR (thyroid stimulating hormone receptor): biochemical pActivity 4.8
